Disease: dysplasia of the proximal femoral epiphyses
Species: Homo sapiens
Database: GenCC gene-disease validity submissions
Identifier: MONDO:1030002

Genes (1):
- COL2A1 (collagen type II alpha 1 chain): definitive (autosomal dominant, ClinGen) PMID:3033664 PMID:7806485
